Organism: Homo sapiens
Source: CellMarker 2.0
Tissue: Embryo
Condition: normal

Marker genes (97):
- RAPGEF6 (Rap guanine nucleotide exchange factor 6): single-cell sequencing (PMID 23892778)
- MEST (mesoderm specific transcript): single-cell sequencing (PMID 23892778)
- DEPDC7 (DEP domain containing 7): single-cell sequencing (PMID 23892778)
- ABCC4 (ATP binding cassette subfamily C member 4 (PEL blood group)): single-cell sequencing (PMID 23892778)
- ITGAE (integrin subunit alpha E): single-cell sequencing (PMID 23892778)
- PCMTD1 (protein-L-isoaspartate (D-aspartate) O-methyltransferase domain containing 1): single-cell sequencing (PMID 23892778)
- MOB1A (MOB kinase activator 1A): reported as MOBKL1B; single-cell sequencing (PMID 23892778)
- MAL2 (mal, T cell differentiation protein 2): single-cell sequencing (PMID 23892778)
- TENT2 (terminal nucleotidyltransferase 2): reported as PAPD4; single-cell sequencing (PMID 23892778)
- PPM1A (protein phosphatase, Mg2+/Mn2+ dependent 1A): single-cell sequencing (PMID 23892778)
- GRM8 (glutamate metabotropic receptor 8): single-cell sequencing (PMID 23892778)
- GRTP1 (growth hormone regulated TBC protein 1): single-cell sequencing (PMID 23892778)
- EPB41L5 (erythrocyte membrane protein band 4.1 like 5): single-cell sequencing (PMID 23892778)
- SKP1 (S-phase kinase associated protein 1): single-cell sequencing (PMID 23892778)
- GGCT (gamma-glutamylcyclotransferase): single-cell sequencing (PMID 23892778)
- CENPE (centromere protein E): single-cell sequencing (PMID 23892778)
- PTPRK (protein tyrosine phosphatase receptor type K): single-cell sequencing (PMID 23892778)
- MCCC2 (methylcrotonyl-CoA carboxylase subunit 2): single-cell sequencing (PMID 23892778)
- MOB4 (MOB family member 4, phocein): reported as MOBKL3; single-cell sequencing (PMID 23892778)
- EIF4A2 (eukaryotic translation initiation factor 4A2): single-cell sequencing (PMID 23892778)
- LANCL1 (LanC like glutathione S-transferase 1): single-cell sequencing (PMID 23892778)
- SNX25 (sorting nexin 25): single-cell sequencing (PMID 23892778)
- GNPDA2 (glucosamine-6-phosphate deaminase 2): single-cell sequencing (PMID 23892778)
- CEP78 (centrosomal protein 78): single-cell sequencing (PMID 23892778)
- FBXO43 (F-box protein 43): single-cell sequencing (PMID 23892778)
- AMPD3 (adenosine monophosphate deaminase 3): single-cell sequencing (PMID 23892778)
- SHE (Src homology 2 domain containing E): single-cell sequencing (PMID 23892778)
- LMO3 (LIM domain only 3): single-cell sequencing (PMID 23892778)
- ZNF407 (zinc finger protein 407): single-cell sequencing (PMID 23892778)
- ABCA5 (ATP binding cassette subfamily A member 5): single-cell sequencing (PMID 23892778)
- LRRC49 (leucine rich repeat containing 49): single-cell sequencing (PMID 23892778)
- MTERF3 (mitochondrial transcription termination factor 3): reported as MTERFD1; single-cell sequencing (PMID 23892778)
- DNAJC3 (DnaJ heat shock protein family (Hsp40) member C3): single-cell sequencing (PMID 23892778)
- DHX32 (DEAH-box helicase 32 (putative)): single-cell sequencing (PMID 23892778)
- C5orf22 (chromosome 5 open reading frame 22): single-cell sequencing (PMID 23892778)
- TMEM131 (transmembrane protein 131): single-cell sequencing (PMID 23892778)
- CARMIL1 (capping protein regulator and myosin 1 linker 1): reported as LRRC16A; single-cell sequencing (PMID 23892778)
- THOC7 (THO complex subunit 7): single-cell sequencing (PMID 23892778)
- ARV1 (ARV1 fatty acid homeostasis modulator): single-cell sequencing (PMID 23892778)
- MFAP3L (microfibril associated protein 3 like): single-cell sequencing (PMID 23892778)
- METTL9 (methyltransferase 9, His-X-His N1(pi)-histidine): single-cell sequencing (PMID 23892778)
- CREB1 (cAMP responsive element binding protein 1): single-cell sequencing (PMID 23892778)
- TMCC1 (transmembrane and coiled-coil domain family 1): single-cell sequencing (PMID 23892778)
- RPIA (ribose 5-phosphate isomerase A): single-cell sequencing (PMID 23892778)
- ZC3H8 (zinc finger CCCH-type containing 8): single-cell sequencing (PMID 23892778)
- DYNC2H1 (dynein cytoplasmic 2 heavy chain 1): single-cell sequencing (PMID 23892778)
- NARS2 (asparaginyl-tRNA synthetase 2, mitochondrial): single-cell sequencing (PMID 23892778)
- SUGCT (succinyl-CoA:glutarate-CoA transferase): reported as C7orf10; single-cell sequencing (PMID 23892778)
- TSPAN7 (tetraspanin 7): single-cell sequencing (PMID 23892778)
- C5orf34 (chromosome 5 open reading frame 34): single-cell sequencing (PMID 23892778)
- LAMB1 (laminin subunit beta 1): single-cell sequencing (PMID 23892778)
- KIF15 (kinesin family member 15): single-cell sequencing (PMID 23892778)
- PER3 (period circadian regulator 3): single-cell sequencing (PMID 23892778)
- RAI14 (retinoic acid induced 14): single-cell sequencing (PMID 23892778)
- DCUN1D5 (defective in cullin neddylation 1 domain containing 5): single-cell sequencing (PMID 23892778)
- TAPT1 (transmembrane anterior posterior transformation 1): single-cell sequencing (PMID 23892778)
- ZC3H7A (zinc finger CCCH-type containing 7A): single-cell sequencing (PMID 23892778)
- LRCH1 (leucine rich repeats and calponin homology domain containing 1): single-cell sequencing (PMID 23892778)
- IGSF11 (immunoglobulin superfamily member 11): single-cell sequencing (PMID 23892778)
- TRAK1 (trafficking kinesin protein 1): single-cell sequencing (PMID 23892778)
- MEAF6 (MYST/Esa1 associated factor 6): single-cell sequencing (PMID 23892778)
- DUSP19 (dual specificity phosphatase 19): single-cell sequencing (PMID 23892778)
- PSMA2 (proteasome 20S subunit alpha 2): single-cell sequencing (PMID 23892778)
- HPF1 (histone PARylation factor 1): reported as C4orf27; single-cell sequencing (PMID 23892778)
- LONRF1 (LON peptidase N-terminal domain and ring finger 1): single-cell sequencing (PMID 23892778)
- IRAG2 (inositol 1,4,5-triphosphate receptor associated 2): reported as LRMP; single-cell sequencing (PMID 23892778)
- DCLRE1A (DNA cross-link repair 1A): single-cell sequencing (PMID 23892778)
- ABI3BP (ABI family member 3 binding protein): single-cell sequencing (PMID 23892778)
- UBE2U (ubiquitin conjugating enzyme E2 U): single-cell sequencing (PMID 23892778)
- PAN2 (poly(A) specific ribonuclease subunit PAN2): single-cell sequencing (PMID 23892778)
- ANKRA2 (ankyrin repeat family A member 2): single-cell sequencing (PMID 23892778)
- WASF3 (WASP family member 3): single-cell sequencing (PMID 23892778)
- KIAA0825 (KIAA0825): reported as C5orf36; single-cell sequencing (PMID 23892778)
- MCTP2 (multiple C2 and transmembrane domain containing 2): single-cell sequencing (PMID 23892778)
- CLSTN2 (calsyntenin 2): single-cell sequencing (PMID 23892778)
- ITGB3BP (integrin subunit beta 3 binding protein): single-cell sequencing (PMID 23892778)
- CHIC1 (cysteine rich hydrophobic domain 1): single-cell sequencing (PMID 23892778)
- DAW1 (dynein assembly factor with WD repeats 1): reported as WDR69; single-cell sequencing (PMID 23892778)
- RHOT1 (ras homolog family member T1): single-cell sequencing (PMID 23892778)
- HOOK2 (hook microtubule tethering protein 2): single-cell sequencing (PMID 23892778)
- CNN3 (calponin 3): single-cell sequencing (PMID 23892778)
- PAPSS1 (3'-phosphoadenosine 5'-phosphosulfate synthase 1): single-cell sequencing (PMID 23892778)
- TFG (trafficking from ER to golgi regulator): single-cell sequencing (PMID 23892778)
- POLB (DNA polymerase beta): single-cell sequencing (PMID 23892778)
- METTL21A (methyltransferase 21A, HSPA lysine): reported as FAM119A; single-cell sequencing (PMID 23892778)
- SPIRE1 (spire type actin nucleation factor 1): single-cell sequencing (PMID 23892778)
- GOPC (golgi associated PDZ and coiled-coil motif containing): single-cell sequencing (PMID 23892778)
- HOOK1 (hook microtubule tethering protein 1): single-cell sequencing (PMID 23892778)
- SP2 (Sp2 transcription factor): single-cell sequencing (PMID 23892778)
- RFESD (Rieske Fe-S domain containing): single-cell sequencing (PMID 23892778)
- TIFA (TRAF interacting protein with forkhead associated domain): single-cell sequencing (PMID 23892778)
- REXO2 (RNA exonuclease 2): single-cell sequencing (PMID 23892778)
- NUP133 (nucleoporin 133): single-cell sequencing (PMID 23892778)
- TDRD6 (tudor domain containing 6): single-cell sequencing (PMID 23892778)
- NID2 (nidogen 2): single-cell sequencing (PMID 23892778)
- NUP37 (nucleoporin 37): single-cell sequencing (PMID 23892778)
- AK9 (adenylate kinase 9): reported as AKD1; single-cell sequencing (PMID 23892778)

Cell type: Oocyte, Embryo
Cell Ontology: CL:0000023
Papers: Genetic programs in human and mouse early embryos revealed by single-cell RNA sequencing. Nature 2013 (PMID 23892778)
